microRNA set: protein transport
Species: Mus musculus
Database: miEAA, miRPathDB GO Biological process mature

microRNAs (9):
- mmu-miR-1a-3p
- mmu-miR-206-3p
- mmu-miR-463-3p
- mmu-miR-378b
- mmu-miR-135a-5p
- mmu-miR-135b-5p
- mmu-miR-378a-3p
- mmu-miR-151-3p
- mmu-miR-615-5p
